Compound: PD182310
Species: Homo sapiens
Database: Probes & Drugs

Targets (4):
- OPRK1 (opioid receptor kappa 1): cellular pActivity 5.96
- OPRL1 (opioid related nociceptin receptor 1): cellular pActivity 8.52
- OPRM1 (opioid receptor mu 1): cellular pActivity 6.83
- OPRD1 (opioid receptor delta 1): cellular pActivity 5.61
